Relations of Homo sapiens KRT4 in MSigDB transcription factor motif sets, through Pathway Commons

KRT4 has its expression controlled by CRX; NF1; TFAP2A; TFAP2C.